impaired skeletal muscle regeneration
Mus musculus (genes given as human orthologs), Harmonizome dataset MPO Gene-Phenotype Associations

reduced ability to repair skeletal muscle after injury or disease (Mammalian Phenotype Ontology, MP_0013239)

Link: http://www.informatics.jax.org/searches/Phat.cgi?id=MP:0013239
Set type: phenotype
Association: gene-phenotype associations from phenotyping studies of knockout mice
Measurement: association by various assays depending on phenotype

Genes (10):
TRIM32, IFNG, POPDC1, CEBPB, PLAU, MAMSTR, FOXJ3, WFIKKN1, WFIKKN2, NACA
